Disease: hypersensitivity reaction type III disease
Species: Rattus norvegicus
Database: Rat Genome Database disease ontology annotations
Description: A hypersensitivity reaction disease that is characterized by the accumulation of antigen-antibody immune complexes, causing an inflammatory response and injury.
Identifier: DOID:1557
Synonyms: Immune Complex Disease; Immune Complex Diseases; Type III Hypersensitivities; Type III Hypersensitivity
Parent terms: is a hypersensitivity reaction disease; is a allergic disease
Child terms with annotated genes: type I complement component 8 deficiency (1); type II complement component 8 deficiency (1); arthus reaction (4); Serum Sickness (1); hypersensitivity vasculitis (18)
Evidence codes: ISO sequence orthology

Genes annotated directly (3):
- C1qa (complement C1q A chain): ISO from CTD PMID:8840296
- Masp2 (MBL associated serine protease 2): ISO from CTD PMID:12904520
- Ifng (interferon gamma): ISO from CTD PMID:1825860

Further genes annotated to more specific terms (25):
Ace, Agt, Alb, Btk, C3, C8a, C8b, Ccl2, Cd86, Cfd, Csf3, Cx3cr1, Fcgr2a, Hmox1, Igf1, Il1rn, Il27, Il5, Kng1, Kng2, Mefv, Plat, Plau, Pon1, RT1-Ba
